# STEPHOLIDINE

Organism: Homo sapiens
Source: Probes & Drugs

Targets (4):
- DRD1 (dopamine receptor D1): biochemical pActivity 8.25
- DRD2 (dopamine receptor D2): biochemical pActivity 6.94
- DRD3 (dopamine receptor D3): biochemical pActivity 7.0
- SIGMAR1 (sigma receptor chaperone 1): biochemical pActivity 6.57
